Factor: Thra (thyroid hormone receptor alpha)
Species: Mus musculus
Database: ChIP-Atlas target genes
Method: ChIP-seq peaks within 1 kb of the transcription start site, averaged over public experiments; at most 1,000 genes are listed

Genes ranked by mean peak score (398):
Klf10 Elmo2 Dot1l Gpcpd1 Akt2 Nr1d2 Dyrk1b Adcy7 Trp53inp2 Lep Uck1 Atp5mc3 Rnf138 Jarid2 Myd88 Acaa1a Stat5a Esrrg Dglucy Paox Grk3 Gbe1 Coq10a Ppp1r9b Yju2b
Slc1a5 Pgk1 Tmem186 Pmm2 Gtpbp3 Faap100 Nup62 Il4i1b Atf5 Lgals12 Oasl1 Nt5e Il15 Slc44a1 Elmod2 Afg2a Nudt6 Gramd1b Arhgap23 Lims2 Zfp383 Arap1 Pex2 Cldn12 Rnf115
Polr3c Pdhb Loxl1 Mcur1 Usp32 Otop1 Pdp2 Ubxn1 Per3 Numbl Stim1 Gls Syn2 Sned1 Higd1a Alkbh7 Rab34 Coq10b Letm1 Eif4g1 Slc35g1 Brwd1 Pin4 Orai1 Dennd4b
Por Gpd2 Prss27 Gbp3 Cgrrf1 Acsbg1 Me1 Mapkapk3 Slc2a4 Ccdc138 Aqp7 Rb1cc1 Adtrp Zhx3 Entpd4b Entpd4 Gsap Dlat Smc6 Slc22a5 Megf9 Gen1 Map9 Lekr1 Tmem52
Nudt18 Tmub1 Nicol1 Epb41l2 Tmem268 0610030E20Rik Tpt1 Rrp12 Tpcn1 Drc10 Idh1 Yif1b Gpd1 Dhrs7 Dnal4 Pfkfb1 Dnaja3 St3gal6 Rilp Zfp78 Zfp386 Rpl13a Ddt Qrsl1 Insr
Bhlhe40 Vdac1 Hnrnpl Rnf14 Unc50 Tcf15 Coa5 Fuom Arhgap12 Nfkbia Tlcd2 Pkm Aph1b Zfyve16 Irak3 Akirin1 Tmem45b Ptprm 2300009A05Rik Lsp1 Rrn3 Cyb5r4 Prpf40a Arl6ip6 Rps29
Tnc Rara Frmd4b Gabpa Egln1 Atp5pf Efr3a Pfdn4 Cyp24a1 Zfp768 Pfkfb2 Zfp655 Nbeal1 Dpf2 Ankrd35 Txnrd3 Nsun3 Nrg4 Abcd3 Hr Cenpa Retreg1 Mrpl36 Eif4e3 Sertad2
Dlst Atp1a2 Apln Orm3 Eprs1 Rcc2 Rab12 Xrcc6 Sdhaf4 Idh3a Fhit Desi1 Twsg1 Lsm1 Bag4 Phospho1 Lrrc75b Kifc1 Atp1b1 Alas1 Hsdl2 Atxn2 Stk11 Tmem41b Map3k4
Mme Cep126 Camta2 Txndc12 Tmco4 Rhpn2 Btf3l4 Ppdpf Gm829 Zfp36l2 Slc25a15 Opa3 Ogdh Ndufs4 Cox5a 1810055G02Rik Mul1 Dsc2 Tctn1 Rnmt Pla2g6 Mims1 Slc26a6 Hip1 Hectd2
Gstt3 Acaa2 Osbpl1a Dnmt3a Asmt Lactb2 Tnk2 Sun1 Pex11g Arl4c Pla2g12a C2cd5 Zfp512 Tmem135 Slc39a7 Rxrb Mbd6 Plbd1 Mat2a Zyg11b Zmym5 Zfp654 Cggbp1 Rel Ptpdc1
Pithd1 Txnip Rs1 Rps6ka5 Irf4 Hccs Gm15246 Them4 Pus7l Irak4 Ubiad1 Rgl3 Marchf6 Hcn3 Gadd45a Cebpg Rsad1 Rcan1 Tle6 Ino80e Hirip3 Egr1 C3 Amn1 Acsl1
Acox2 2310061I04Rik Zfp691 Synpo Mpc1 Zbtb9 Mast2 Kmt5c Angptl2 Tmem218 Picalm Them6 Kcmf1 Cpsf4l Klhl33 Sox7 H1f4 Cdc42 Ung Dyrk2 Zfp607b Map3k10 Ctsl 2010003K11Rik Smox
Trak1 Snai3 Nradd Zcchc24 Tex264 Mgat1 Dab2 Cox20 Ubc Gpam Ttc38 Il12rb1 Ptpa Pmm1 Ncoa3 Larp1b Crat Pik3r1 Fbxl2 Rmi2 Adamts2 Sybu Scarb2 Ptpn4 Dhx8
Cul5 Ulk2 Tcp11l2 Letmd1 Cfl2 Lbp Zfp280b Rnf113a1 Ppfibp2 Ppat Paics Ndufa1 Gm33989 Atg10 Tspan17 Proser3 Nrep Hspb6 Zfp787 Pm20d2 Strada Cgnl1 Zc3h12a Ppp4r1 Zmym2
Tspan4 Rpl15 Pgpep1 Nme3 Nkiras1 Mfsd6 Lpin3 Lipe Tef Dux Yipf6 Zfp592 Ifih1 Gtf3a Rev1 Pyurf Esco1 Apc2 Btaf1 Slc37a4 Sh3glb1 Kcnk3 Uap1 Stard7 Prps1l3
Mipol1 Tep1 Lrp8 Sat1 Cdkn1a Srp72 Lgals8 Mtmr4 Ntmt1 Spata1 Gng5 Sec61a2 Ddhd1 Ttc39b Med26 Ifrd1 Capn15 Cox7a1 Ampd3 Anxa5 Akap1 1810062G17Rik Wsb2
